16527891-Table3
Homo sapiens, Harmonizome dataset GeneSigDB Published Gene Signatures

Study: PMID:16527891
Link: http://genesigdb.org/genesigdb/signaturedetail.jsp?signatureId=16527891-Table3
Set type: PubMedID
Association: gene-PubMedID associations by PubMedID of publication reporting gene signature
Measurement: association by data aggregation

Genes (37):
- AKIRIN2 (akirin 2)
- ARPC2 (actin related protein 2/3 complex subunit 2)
- BRD8 (bromodomain containing 8)
- C5orf15 (chromosome 5 open reading frame 15)
- CAMLG (calcium modulating ligand)
- CAPZA2 (capping actin protein of muscle Z-line subunit alpha 2)
- CDK2AP1 (cyclin dependent kinase 2 associated protein 1)
- CORO1C (coronin 1C)
- CPEB2 (cytoplasmic polyadenylation element binding protein 2)
- CSNK1A1 (casein kinase 1 alpha 1)
- DELE1 (DAP3 binding cell death enhancer 1)
- EIF2S3 (eukaryotic translation initiation factor 2 subunit gamma)
- EPB41L4A-AS1 (EPB41L4A antisense RNA 1)
- H2AC8 (H2A clustered histone 8)
- H2BC12 (H2B clustered histone 12)
- H2BC8 (H2B clustered histone 8)
- H3C4 (H3 clustered histone 4)
- H3C8 (H3 clustered histone 8)
- H4C8 (H4 clustered histone 8)
- HARS1 (histidyl-tRNA synthetase 1)
- ITM2A (integral membrane protein 2A)
- L3MBTL4 (L3MBTL histone methyl-lysine binding protein 4)
- LETMD1 (LETM1 domain containing 1)
- LPP (LIM domain containing preferred translocation partner in lipoma)
- MYL6 (myosin light chain 6)
- NOA1 (nitric oxide associated 1)
- OGT (O-linked N-acetylglucosamine (GlcNAc) transferase)
- PMPCB (peptidase, mitochondrial processing subunit beta)
- PPARGC1B (PPARG coactivator 1 beta)
- QTMAN (queuosine-tRNA mannosyltransferase)
- RBM19 (RNA binding motif protein 19)
- RBM22 (RNA binding motif protein 22)
- SH3BGRL (SH3 domain binding glutamate rich protein like)
- TRAK1 (trafficking kinesin protein 1)
- TXNDC15 (thioredoxin domain containing 15)
- UBXN1 (UBX domain protein 1)
- ZFAND6 (zinc finger AN1-type containing 6)
